Organism: Caenorhabditis elegans
Source: WormEnrichr library Coexpression Predicted GO Biological Process 2018
Set type: genes predicted for the term from their co-expression with genes already linked to it

Genes (171):
tbc-2, C04B4.2, tdpt-1, puf-3, orc-1, puf-6, ima-1, wago-4, pzf-1, T12C9.7, daf-18, tsp-12, uba-1, czw-1, oma-1, szy-4, mex-5, cpg-2, mex-1, rnp-8, zwl-1, cdt-2, swah-1, pup-2, oma-2,
srdf-3, meg-3, tdc-1, ran-3, unc-59, puf-5, mre-11, hrde-1, dscc-1, F52B5.2, pos-1, pal-1, zipt-7.1, cdc-7, meg-4, ifet-1, par-5, pie-1, gld-1, cdc-48.1, rfc-3, pgap-1, rbg-3, K12D12.5, ztf-8,
zipt-11, nfx-1, ZK973.1, C17G10.1, cpna-3, usp28, fem-2, act-2, hop-1, K04C1.5, acly-2, cpb-3, num-1, dvc-1, rml-1, inx-22, gpd-1, ooc-3, sun-1, meg-1, gon-14, sqv-5, daz-1, glp-1, ced-2,
gla-3, nasp-2, ntl-2.2, wdr-20, plin-1, rga-3, air-1, ari-1.4, gld-3, mom-2, pgm-3, apx-1, pig-1, mei-1, vha-7, dhhc-6, exo-3, cpg-1, chin-1, aos-1, samp-1, glh-2, sqv-1, kca-1, vps-26,
hxk-1, plk-1, mex-6, kin-4, mei-2, rpn-5, ima-2, ptr-2, tsen-54, rme-2, elli-1, rpn-9, puf-8, zyg-11, wee-1.3, ufd-3, fem-3, nos-1, cgh-1, aka-1, hpo-9, npp-9, drsh-1, tbp-1, cdc-25.1,
rcor-1, edc-3, app-1, T05H10.1, zif-1, sup-17, hpr-17, cyb-2.1, hrpk-1, nish-1, marc-3, fsn-1, usp-46, inx-14, cye-1, ccz-1, cyp-31A2, mel-26, tbc-20, rad-51, pold-1, tbcd-1, eif-2A, abi-1, ced-3,
snpc-1.2, cutc-1, sip-1, meg-2, cpar-1, chk-1, gpd-4, ctns-1, atx-3, T24C4.5, spn-4, mrp-4, mes-1, rpt-1, lin-54, sqv-7, rde-3, usip-1, mig-5, cyb-2.2, cyp-31A3

Gene set: UDP-N-acetylglucosamine metabolic process (GO:0006047)
